SHORT STATURE, OLIGODONTIA, DYSMORPHIC FACIES, AND MOTOR DELAY
Rattus norvegicus, Rat Genome Database disease ontology annotations

This is a disease characterized by marked short stature, oligodontia, mild facial dysmorphism, and motor delay.

Identifier: DOID:9000738
Synonyms: POLR3GL-RELATED CONDITION; SOFM
Parent terms: is a anodontia; is a Facies; is a Dwarfism
Evidence codes: ISO sequence orthology

Genes annotated directly (1):
- Polr3gl (RNA polymerase III subunit GL): ISO from OMIM; ISO from ClinVar PMID:25741868
